GO term: protease binding
Species: Danio rerio
Database: Gene Ontology annotations
Description: Binding to a protease or a peptidase.
Identifier: GO:0002020
Parent terms: is a enzyme binding
Child terms with annotated genes: caspase binding (3)
Aspect: molecular function
Evidence codes: IBA biological aspect of ancestor; IEA electronic annotation

Genes annotated directly (3):
- nfrkb (nuclear factor related to kappaB binding protein): enables, IBA
- flot2a (flotillin 2a): enables, IBA
- flot1a (flotillin 1a): enables, IBA

Genes annotated directly: enables, IEA (4):
f3b si:dkey-29h14.10 tysnd1 cradd

Further genes annotated to more specific terms (3):
- casp17 (caspase 17, apoptosis-related cysteine peptidase)
- casp3b (caspase 3, apoptosis-related cysteine peptidase b)
- fadd (Fas associated via death domain)
